# 19549311-SuppTable2-MMLandPhenotype

Organism: Homo sapiens
Source: Harmonizome dataset GeneSigDB Published Gene Signatures
Set type: PubMedID
Association: gene-PubMedID associations by PubMedID of publication reporting gene signature
Measurement: association by data aggregation

Genes (648):
PARP15, NEK3, SEPTIN2, TXN, DHRS3, SLC40A1, RHOBTB3, SRGAP2C, VSIR, ARHGDIB, CDC42EP3, SUSD1, RPS6KC1, TMEM154, PTPRC, SPIN4, SUMF1, USF3, CD22, NUDT7, GATD3, CRIM1, ZCCHC7, SPRY2, MACROD2,
SP3, C11orf21, RANBP9, WT1, RAB40C, CEBPA, PARVG, YES1, CEBPD, ARHGAP5, H1-2, NRGN, TET2, S100A11, DPEP2, CXXC5, ZEB2, LENG8, CSRP2, TERF2, STK38, HSP90AB1, CCN2, TMEM181, PGD,
PCNX2, FCER1G, PMAIP1, PCBD1, NPY, ZNF827, WTAP, AP1S2, ZNF529, MSANTD2, CAPG, RNASE6, ITGB2, FRY, MS4A6A, ZHX2, GDE1, MARCKS, RAG2, GALNT2, ATRX, LYN, REEP3, DIPK1A, RHOA,
HAL, FYB1, HIP1, RESF1, ITGAM, SCML2, MEIS1, SOD2, ASAH1, SOCS2, CMAHP, RAG1, GPD2, MYO1F, DNTT, JUP, RNASE2, RCAN1, NFATC2, SELPLG, RASEF, UBR4, SLA, SAMHD1, PRPS2,
KMT2E, EBF1, GAB1, CSRP1, TIMP1, SIGLEC10, HMCES, CSF1R, GAPT, CBFA2T3, S100A4, NXT2, AIF1, BBX, MFSD1, RIPOR2, CD79B, LPAR6, SLC66A3, AIDA, MAPKAPK3, MXD1, NR1D2, TAMALIN, RC3H2,
SIRPA, NMD3, SCAMP1, PIK3CB, HCK, SNX1, BIN2, IL6R, IGHM, PTGER4, CLEC12A, GLIPR1, NDUFS1, MSH6, H1-3, TPM2, PRRG4, GNAS, IGHV5-78, CD300A, KDM5B, FUS, ACTA2, SLC39A11, UHRF1,
VNN1, PRKCE, SOX4, CPD, PAX5, ME2, ASPH, ASCC1, EZR, DMXL2, SYTL1, ISG20, IFI16, VEGFA, CDK14, KLF11, TPM4, MBNL1, SLCO3A1, ADAM10, EMILIN2, DDOST, DENND1B, FAH, TOB1,
LCN8, CTSC, CYBRD1, PRAM1, NCKAP1L, PTPN22, KIAA0930, ITGAL, MAP3K5, CD72, STX11, NIP7, RNF24, ZNF91, PSTPIP2, PTPN7, ETV6, FES, UBASH3B, KLF7, HMHB1, MKNK2, OSTM1, XPNPEP1, SNX10,
FGR, PPP1R16B, TP53I3, KLRK1, PPTC7, SV2A, LDLRAD4, ADNP, KYNU, CAMK2D, BANP, GNS, RAC2, SNORD50B, SLC23A1, TPSAB1, RIT1, HLA-DOA, SRPRB, MSI2, ZEB1, TBC1D16, TYROBP, GSR, HNRNPLL,
LTAP1, ADAM28, TBXAS1, ALCAM, SELL, SLC25A43, CST3, PPIF, PLTP, KMT2A, ESYT2, RPRD1A, CARHSP1, NREP, PAK2, C1RL, SRSF1, ARHGEF40, PLAUR, MORF4L2, ZNF256, CD302, SMIM24, WHAMMP2, LARP4B,
PRELID1, TBL1XR1, PIK3AP1, QSOX1, FCGR2C, PPM1A, AGA, USP42, FKBP5, AASS, RAB31, SLC22A4, TCF3, CAB39, PRKCZ, MPEG1, PHACTR2, CD24P4, ALG13, LCN10, TMPO, OTULINL, HNRNPU, DCTN4, CTSH,
AK2, CYSLTR1, STK39, RAB3D, MYB, SUCLG2, FUCA2, RPL32P3, MS4A4A, TMX1, FZD8, AEBP1, MED13L, TCL1A, CDC50A, CPNE8, ZC4H2, CFP, H4C12, TTC3, MGST1, GTF2H1, NFIC, TMCO1, PXDN,
GNPDA1, MCTP1, PALLD, PRKD2, S100A11P1, BCL2L11, CD300LF, CD33, PDE7A, SYT1, AFF4, SMAD1, MEF2C, EMB, EPG5, DUSP3, TSPAN13, CNN2, MAST4, SSR1, IFNLR1, BCL11A, VSIG10, SLC16A2, ERG,
SQOR, MEGF6, RPS27L, CAST, ERLIN1, CUX1, PYGL, CSNK1E, RREB1, RAB32, DENND10, LUZP1, TMED2, LONRF1, GPSM1, CAT, CEP55, PPP3CC, AZU1, CD79A, BID, SERPINB6, BCAS4, AGTRAP, ALOX5,
C3AR1, M6PR, SNTB1, IAH1, PAPSS1, NBR1, NR3C1, PLXNC1, PLAGL1, FLI1, YTHDC1, TUT7, CFL1, TFEC, LMNA, GAS7, ITPRIPL2, CYTOR, WARS1, ZSCAN18, S100A6, RIN3, B4GALT5, MS4A7, PGK1,
RBKS, ZNF274, ZNF423, MAPK1, ZNF721, TPP1, CCND2, P2RX7, BLK, RHOH, SNORD14C, SCPEP1, NINJ2, REV3L, ARPP21, CARINH, LIG4, ARL11, TLR2, CDA, TRIB3, RCBTB2, ZXDA, ZYX, CPPED1,
FGL2, HGSNAT, MARCHF3, CACNA2D4, LGALS3, RFX2, GALNT11, TNFSF13B, JAG1, S100A10, GRAMD1B, POU2AF1, ICAM3, MARCHF7, KCNK12, SMARCA4, IRF5, RAP2B, TMED8, CD36, MEF2A, ARHGEF3, MYO1G, GALNT10, BCL7A,
JAK2, CTSS, DOCK5, SPG7, SEPTIN9, GRN, RNF130, CYGB, ETNK1, CD63, MS4A3, ACTN1, SMAGP, CD200, ITGA4, CLEC14A, SAMSN1, STING1, LCP2, LEF1, FNDC3B, TULP4, CD38, ANXA5, CD19,
SDHC, ENO1, MSRB3, CTSA, PSD3, PAN3, P4HB, STAG3L1, RSRP1, LRRC34, COPZ1, AHR, NIBAN3, HTATIP2, APOBR, SHANK3, SLC25A37, TMEFF2, NIPAL2, CORO1C, SYNE3, GLB1, ZNF57, LAMP5, LAMP1,
SPNS3, VPREB3, ENOSF1, CSTA, CD109, DAZAP2, FBXO16, CYCS, GSAP, PSEN1, CCZ1B, GLIPR2, MLXIP, ELK3, IL7R, PTCH1, MSRB1, FCGR1A, CYB5R4, HIPK1, CD96, KCNE3, TRIM14, STAG3, CD44,
DIPK1B, FHL1, ICOSLG, LPCAT2, SSH1, TPK1, AKIRIN1, CFD, APLP2, RXYLT1, ATP1B1, TAPT1, EHD4, OAS1, ABHD14A, CCNA1, SIK3, CTSB, LYPLAL1, XRN2, RNF213, AUTS2, NAAA, INSR, TMEM243,
ASXL2, ITGB1, BST1, CLEC2D, ERO1B, RCN2, AGO2, PGPEP1, YBX3, AHNAK, ATXN1, GM2A, EGFL7, CALM2, LUC7L3, DNAJC1, PDGFA, CRLS1, ATP6AP2, SGK3, UPP1, RUNX1, NKG7, MGLL, CASP1,
CSF3R, RFTN1, ABHD17B, SLAIN1, BANK1, ALDH2, SNX25, VCAN, IGHD, MIS18A, RBM6, PRCD, ARAP2, LONP2, PRKAR1A, STS, TNFSF13, ALDH3B1, TMEM170B, CD93, CREG1, COTL1, TBC1D4, IMPA2, ABHD12,
DUSP1, CEBPB, SLC16A3, RB1, LY86, KCNN4, RRAS2, NAMPTP1, ZNF37A, ACER3, ARL9, MLKL, RIOK3, SOX7, SLC44A2, WASF1, PLEK, LYZ, QTGAL, NUDT19, LAMP2, ORAI2, ZNF329, IGF2BP3, GPM6B,
RAB27A, SCD, MCTP2, LCP1, HIPK3, N4BP2L2, GDI2, STK4, HOMER3, PPM1K, VPREB1, BLNK, IDH1, MAT2A, NUCKS1, SLC6A6, KIT, THOC3, ARPC4-TTLL3, GOLGA8IP, WDR41, ADA2, RNF10, FAM53B, STRBP,
C1orf162, AGPS, ARHGEF10, H1-10, SRGN, TENT5A, RNASE3, TAGLN2, NDFIP1, PNKD, NIBAN1, FMNL2, RCSD1, PRKAB1, PRXL2A, CYTL1, TMEM263, SSBP2, CD84, IDH3A, CTDSPL2, TBC1D9, ATG16L2

Study: PMID:19549311
Link: http://genesigdb.org/genesigdb/signaturedetail.jsp?signatureId=19549311-SuppTable2-MMLandPhenotype
